Ion channel function in vascular endothelium
Homo sapiens, Enrichr library BioPlanet 2019

Set type: genes taking part in a curated pathway
Resource: https://tripod.nih.gov/bioplanet/

Genes (17):
KCNQ2, KCNQ4, GUCY1A1, TRPC4, AKT1, KCNQ3, GUCY1A2, GUCY1B1, KCNQ5, TRPC5, ADCY1, TRPV4, TRPC3, NOS3, GUCY1B2, GNAS, HSP90AA1
